Organism: Gallus gallus
Source: Gene Ontology annotations
Aspect: molecular function
Evidence codes: IBA biological aspect of ancestor; IEA electronic annotation

Genes annotated directly (4):
- FUT10 (fucosyltransferase 10): enables, IEA; IBA
- FUT11 (fucosyltransferase 11): enables, IEA; IBA
- FUT4 (fucosyltransferase 4): enables, IEA
- FUT7 (fucosyltransferase 7): enables, IEA

Further genes annotated to more specific terms (2):
FUT6, FUT9

GO term: alpha-(1->3)-fucosyltransferase activity
Catalysis of the transfer of an L-fucosyl group from GDP-beta-L-fucose to an acceptor molecule to form an alpha-(1->3) linkage.
Identifier: GO:0046920
Synonyms: alpha(1,3)-fucosyltransferase activity; alpha-(1,3)-fucosyltransferase activity; alpha-1,3-fucosyltransferase activity
Parent terms: is a fucosyltransferase activity
Child terms with annotated genes: 4-galactosyl-N-acetylglucosaminide 3-alpha-L-fucosyltransferase activity (4)
